# Increased Circulating Testosterone Level MP:0002781

Organism: Mus musculus
Source: Enrichr library MGI Mammalian Phenotype Level 4 2024
Set type: genes associated with a phenotype
Resource: http://www.informatics.jax.org/

Genes (22):
- Acsbg1 (acyl-CoA synthetase bubblegum family member 1)
- Akt2 (Akt serine/threonine kinase 2)
- Ar (androgen receptor)
- Por (cytochrome p450 oxidoreductase)
- Avpr1b (arginine vasopressin receptor 1B)
- Chst8 (carbohydrate sulfotransferase 8)
- Cyp19a1 (cytochrome P450, family 19, subfamily a, polypeptide 1)
- Esr1 (estrogen receptor 1 (alpha))
- Fkbp4 (FK506 binding protein 4)
- Fshr (follicle stimulating hormone receptor)
- Hmgn3 (high mobility group nucleosomal binding domain 3)
- Hsd17b3 (hydroxysteroid (17-beta) dehydrogenase 3)
- Kdm5c (lysine demethylase 5C)
- Lgals3 (lectin, galactose binding, soluble 3)
- Lhcgr (luteinizing hormone/choriogonadotropin receptor)
- Lrp2 (low density lipoprotein receptor-related protein 2)
- Npr1 (natriuretic peptide receptor 1)
- Nr0b2 (nuclear receptor subfamily 0, group B, member 2)
- Pyy (peptide YY)
- Timp1 (tissue inhibitor of metalloproteinase 1)
- Tsc22d3 (TSC22 domain family, member 3)
- Zbtb16 (zinc finger and BTB domain containing 16)
